Organism: Caenorhabditis elegans
Source: WormEnrichr library Phenotype GeneRIF Predicted zscore
Set type: genes predicted for the term from their co-expression with genes already linked to it

Genes (200):
adr-1 afd-1 ain-2 alg-2 arf-1 arrd-1 arrd-4 atf-6 attf-2 atz-1 B0250.12 bath-9 baz-2 bet-2 C05D9.7 C06A6.2 C06B8.7 C06E1.1 C07D10.5 C08F1.10 C16H3.3 C35E7.5 C39B5.2 C40A11.2 C40A11.4
C52B9.8 cam-1 cav-1 cbp-1 cdc-14 cdc-25.2 cdh-4 cdl-1 cdt-1 cec-1 cec-4 cec-5 cec-8 ced-11 ceh-20 ceh-27 ceh-43 ceh-58 ceh-86 cfz-2 chd-3 chd-7 chdp-1 cht-1 citk-1
clec-266 cnt-2 coh-1 copz-1 cst-1 cTel55X.1 cyd-1 ddr-2 dgn-1 dhhc-1 die-1 dlg-1 dpy-21 dpy-22 dpy-27 E02D9.1 ebax-1 EEED8.15 efhd-1 efl-3 efn-4 elof-1 elt-1 epg-7 eya-1
F09C8.2 F13C5.2 F20C5.6 F33E2.5 F33H2.3 F44F1.6 F46H5.4 F48F7.6 F52D10.2 F53B3.5 F53G2.1 F53H1.4 F54D5.5 F58H1.5 F59C12.3 faxc-1 fbxc-40 fbxc-51 flcn-1 fox-1 gei-4 gna-1 grdn-1 hcp-6 hel-1
hil-2 hil-3 his-24 his-72 hlh-14 hlh-2 hmg-1.1 hmg-1.2 hmg-11 hmp-1 hrpa-1 hrpr-1 htz-1 ife-4 igcm-3 inso-1 inx-2 inx-3 irx-1 K04B12.2 K12H6.6 kal-1 lbp-1 ldb-1 let-19
let-418 let-526 lgg-1 lgl-1 lido-9 lin-66 lnp-1 lron-11 lsy-2 lsy-22 mab-20 mec-8 mig-13 mig-2 mls-2 mnp-1 nhr-25 nono-1 nova-1 nra-3 nrd-1 nrde-3 nsy-1 pbrm-1 pha-4
pix-1 pkn-1 pqn-21 pqn-53 pxd-1 R02D5.1 R11G1.7 rabr-1 rsp-2 sax-3 sdn-1 sex-1 skr-20 skr-21 spat-3 spc-1 spdl-1 sto-1 sup-26 swan-1 swsn-1 swsn-4 swsn-7 syd-2 sys-1
T05H10.4 T05H4.11 T09B4.5 T23C6.4 T24B8.3 T26C12.3 tam-1 top-1 tres-1 tsp-21 ubc-3 unc-130 unc-37 unc-84 W04A8.4 Y49A10A.2 Y65A5A.1 Y69A2AR.28 Y82E9BR.17 zip-7 ZK1053.4 ZK484.3 ZK512.1 ZK930.6 ztf-29

Gene set: reproductive system development variant
